GO term: phosphatidyl-N-methylethanolamine N-methyltransferase activity
Species: Macaca mulatta
Database: Gene Ontology annotations
Description: Catalysis of the reaction: S-adenosyl-L-methionine + phosphatidyl-N-methylethanolamine = S-adenosyl-L-homocysteine + phosphatidyl-N-dimethylethanolamine. Also catalyzes the transfer of a further methylgroup, producing phosphatidylcholine.
Identifier: GO:0000773
Synonyms: PLMT
Parent terms: is a N-methyltransferase activity; is a S-adenosylmethionine-dependent methyltransferase activity
Aspect: molecular function
Evidence codes: IBA biological aspect of ancestor; IEA electronic annotation

Genes annotated directly (1):
- PEMT (phosphatidylethanolamine N-methyltransferase): enables, IBA; IEA
